heparosan-N-sulfate-glucuronate 5-epimerase activity
Drosophila melanogaster, Gene Ontology annotations

Catalysis of the reaction: (heparosan-N-sulfate)(n) = (heparan-N-sulfate)(n). Converts D-glucosyluronate residues to L-iduronate residues.

Identifier: GO:0047464
Synonyms: heparosan-N-sulphate-glucuronate 5-epimerase activity
Parent terms: is a racemase and epimerase activity, acting on carbohydrates and derivatives
Aspect: molecular function
Evidence codes: IBA biological aspect of ancestor; IEA electronic annotation; ISS sequence or structural similarity

Genes annotated directly (1):
- Hsepi (Heparan sulfate C5-epimerase): enables, IEA; ISS; IBA
